Cul4-RING E3 ubiquitin ligase complex (GO:0080008)
Mus musculus, miEAA, GO Annotations indirect mature

microRNAs (56):
mmu-let-7b-5p, mmu-miR-1192, mmu-miR-1199-5p, mmu-miR-124-3p, mmu-miR-128-3p, mmu-miR-129-5p, mmu-miR-136-5p, mmu-miR-15a-5p, mmu-miR-181a-5p, mmu-miR-1897-5p, mmu-miR-1927, mmu-miR-1933-3p, mmu-miR-1960, mmu-miR-216b-5p, mmu-miR-24-3p, mmu-miR-290a-5p, mmu-miR-292a-5p, mmu-miR-301b-3p, mmu-miR-3059-5p, mmu-miR-3065-5p, mmu-miR-3090-3p, mmu-miR-3097-3p, mmu-miR-329-3p, mmu-miR-3473c, mmu-miR-3473d,
mmu-miR-34b-5p, mmu-miR-3572-3p, mmu-miR-362-3p, mmu-miR-378b, mmu-miR-466d-5p, mmu-miR-466f, mmu-miR-466f-3p, mmu-miR-466i-3p, mmu-miR-466i-5p, mmu-miR-466k, mmu-miR-466l-3p, mmu-miR-466l-5p, mmu-miR-466q, mmu-miR-467f, mmu-miR-495-3p, mmu-miR-5098, mmu-miR-539-5p, mmu-miR-541-5p, mmu-miR-568, mmu-miR-590-3p, mmu-miR-6356, mmu-miR-669c-3p, mmu-miR-674-5p, mmu-miR-696, mmu-miR-706,
mmu-miR-712-5p, mmu-miR-717, mmu-miR-7a-5p, mmu-miR-7b-5p, mmu-miR-880-3p, mmu-miR-9-5p
